sulfide:quinone oxidoreductase activity
Mus musculus, Gene Ontology annotations

Catalysis of the reaction: H2S (hydrogen sulfide) + a quinone = S0 (sulfane sulfur) + a hydroquinone.

Identifier: GO:0070224
Synonyms: sulfide-quinone reductase activity; sulphide:quinone oxidoreductase activity
Parent terms: is a oxidoreductase activity, acting on a sulfur group of donors, quinone or similar compound as acceptor
Aspect: molecular function
Evidence codes: IBA biological aspect of ancestor; IEA electronic annotation; ISO sequence orthology; ISS sequence or structural similarity

Genes annotated directly (1):
- Sqor (sulfide quinone oxidoreductase): enables, ISS; IBA; IEA; ISO
